Set: Polysyndactyly cardiac malformation
Species: Homo sapiens
Database: Enrichr library Rare Diseases GeneRIF Gene Lists
Set type: genes associated with a disease
Resource: https://www.ncbi.nlm.nih.gov/gene/about-generif

Genes (22):
- WT1 (WT1 transcription factor)
- BCOR (BCL6 corepressor)
- CCNQ (cyclin Q)
- MEIS2 (Meis homeobox 2)
- FRAS1 (Fraser extracellular matrix complex subunit 1)
- GJC2 (gap junction protein gamma 2)
- KIF7 (kinesin family member 7)
- SCN1A (sodium voltage-gated channel alpha subunit 1)
- IRF6 (interferon regulatory factor 6)
- FGFR2 (fibroblast growth factor receptor 2)
- HOXD13 (homeobox D13)
- YY1AP1 (YY1 associated protein 1)
- CACNA1C (calcium voltage-gated channel subunit alpha1 C)
- STRA6 (signaling receptor and transporter of retinol STRA6)
- TP63 (tumor protein p63)
- RAB23 (RAB23, member RAS oncogene family)
- GJA1 (gap junction protein alpha 1)
- SCN2A (sodium voltage-gated channel alpha subunit 2)
- MEGF8 (multiple EGF like domains 8)
- MYCN (MYCN proto-oncogene, bHLH transcription factor)
- KCNJ2 (potassium inwardly rectifying channel subfamily J member 2)
- MID1 (midline 1)
